GO term: ligase activity
Species: Candida tropicalis MYA-3404
Database: Gene Ontology annotations
Description: Catalysis of the joining of two molecules, or two groups within a single molecule, using the energy from the hydrolysis of ATP, a similar triphosphate, or a pH gradient.
Identifier: GO:0016874
Synonyms: synthetase activity
Parent terms: is a catalytic activity
Child terms with annotated genes: ligase activity, forming carbon-oxygen bonds (35); ligase activity, forming carbon-sulfur bonds (8); ligase activity, forming carbon-nitrogen bonds (46); ligase activity, forming carbon-carbon bonds (2); ligase activity, forming phosphoric ester bonds (3); proton-transporting ATP synthase activity, rotational mechanism (6)
Aspect: molecular function
Evidence codes: IEA electronic annotation

Genes annotated directly: enables, IEA (8):
- ACC1 (acetyl-CoA carboxylase)
- CTRG_01591 (tetrahydrofolate synthase)
- CTRG_04758 (aspartate--tRNA ligase)
- CTRG_04807 (glutamyl-tRNA(Gln) amidotransferase subunit)
- CTRG_04865 (dihydrofolate synthase)
- DUR1,2 (bifunctional urea carboxylase/allophanate hydrolase)
- GSH2 (glutathione synthase)
- PYC2 (pyruvate carboxylase 2)

Further genes annotated to more specific terms (89):
- GLN4 (glutamine--tRNA ligase)
- CTRG_02993 (NEDD8-activating protein)
- MSM1 (methionine--tRNA ligase)
- TYS1 (tyrosine--tRNA ligase)
- CTRG_05853 (dethiobiotin synthase)
- DPS1-1 (aspartate--tRNA ligase)
- ILS1 (isoleucine--tRNA ligase)
- UBC15 (Ubc15p)
- CTRG_02971 (tyrosine--tRNA ligase)
- NPT1 (nicotinate phosphoribosyltransferase)
- GUS1 (glutamate--tRNA ligase)
- WRS1 (tryptophan--tRNA ligase)
- LSC1 (succinate--CoA ligase (GDP-forming) subunit alpha)
- CTRG_01244 (glutamine-dependent NAD(+) synthetase)
- VAS1 (valine--tRNA ligase)
- UBC8 (E2 ubiquitin-conjugating protein)
- LIG1 (tRNA ligase)
- PRS (putative proline--tRNA ligase)
- DED81 (asparagine--tRNA ligase)
- CTRG_00789 (glutamate--tRNA ligase)
- CTRG_04609 (5-formyltetrahydrofolate cyclo-ligase)
- PEX4 (E2 ubiquitin-protein ligase peroxin 4)
- MSK1 (lysine--tRNA ligase)
- ACS2 (acetate--CoA ligase)
- ADE1 (phosphoribosylaminoimidazolesuccinocarboxamide synthase)
- GUA1 (GMP synthase (glutamine-hydrolyzing))
- CTRG_02631 (DNA ligase (ATP))
- CTRG_00037 (uncharacterized protein)
- CTRG_04984 (uncharacterized protein)
- CTRG_03001 (putative serine--tRNA ligase)
- CTRG_05270 (E2 ubiquitin-conjugating protein)
- ADE6 (phosphoribosylformylglycinamidine synthase)
- CTRG_05758 (uncharacterized protein)
- MIS11 (trifunctional formate-tetrahydrofolate ligase/methenyltetrahydrofolate cyclohydrolase/methylenetetrahydrofolate dehydrogenase)
- ATP2 (F1F0 ATP synthase subunit beta)
- CTRG_04450 (arginyl-tRNA synthetase)
- CTRG_01846 (putative asparagine synthase)
- CTRG_06074 (glutamyl-tRNA(Gln) amidotransferase subunit)
- CTRG_05159 (proline--tRNA ligase)
- UBA1 (E1 ubiquitin-activating protein)
- CTRG_00209 (putative tubulin tyrosine ligase)
- CTRG_04449 (arginyl-tRNA synthetase)
- URA7 (CTP synthase)
- LIG4 (DNA ligase (ATP))
- ATP16 (F1F0 ATP synthase subunit delta)
- ATP1 (F1F0 ATP synthase subunit alpha)
- GLN1 (glutamate--ammonia ligase)
- CTRG_05912 (E2 ubiquitin-conjugating protein)
- ADE5,7 (bifunctional aminoimidazole ribotide synthase/glycinamide ribotide synthase)
- CTRG_04986 (uncharacterized protein)
- KRS1 (lysine--tRNA ligase)
- CTRG_02759 (E2 ubiquitin-conjugating protein)
- FRS2 (phenylalanine--tRNA ligase subunit alpha)
- UBC4 (E2 ubiquitin-conjugating protein)
- CTRG_03507 (putative alanine--tRNA ligase)
- MST1 (threonine--tRNA ligase)
- MSW1 (tryptophan--tRNA ligase)
- ATP3 (F1F0 ATP synthase subunit gamma)
- CDC60 (leucine--tRNA ligase)
- ADE12 (adenylosuccinate synthase)
- CTRG_00760 (isoleucine--tRNA ligase)
- FAA4 (long-chain fatty acid-CoA ligase)
- CTRG_03549 (E2 ubiquitin-conjugating protein)
- ALA1 (alanine--tRNA ligase)
- ATP5 (F1F0 ATP synthase subunit 5)
- NAM2 (leucine--tRNA ligase)
- CTRG_05125 (asparagine--tRNA ligase)
- CTRG_03100 (E2 SUMO-conjugating protein)
- VMA7 (H(+)-transporting V1 sector ATPase subunit F)
- CTRG_05902 (E1 ubiquitin-activating protein)
- ACS1 (acetate--CoA ligase 1)
- CDC34 (SCF E2 ubiquitin-protein ligase catalytic subunit)
- RAD6 (E2 ubiquitin-conjugating protein)
- CTRG_05783 (biotin--)
- MES1 (methionine--tRNA ligase)
- UBA2 (E1 ubiquitin-activating protein)
- CTRG_03939 (putative amidase)
- PAN6 (pantoate--beta-alanine ligase)
- FRS1 (phenylalanine--tRNA ligase subunit beta)
- MSF1 (phenylalanine--tRNA ligase)
- CTRG_06192 (NEDD8-conjugating protein)
- GCS1 (glutamate--cysteine ligase)
- CTRG_02458 (E2 ubiquitin-conjugating protein)
- THS1 (threonine--tRNA ligase)
- ASN1 (asparagine synthase (glutamine-hydrolyzing) 2)
- SES1 (serine--tRNA ligase)
- GRS1 (glycine--tRNA ligase)
- CTRG_03581 (cysteine--tRNA ligase)
- ARG1 (argininosuccinate synthase)
